Organism: Saccharomyces cerevisiae S288C
Source: Gene Ontology annotations
Aspect: cellular component
Evidence codes: IBA biological aspect of ancestor; IDA direct assay; IPI physical interaction

Genes annotated directly (21):
- CSE2 (Cse2p): part of, IPI PMID:24882805; IDA PMID:9812975
- GAL11 (Gal11p): part of, IPI PMID:24882805; IDA PMID:9891034
- MED1 (Med1p): part of, IPI PMID:24882805; IDA PMID:9891034
- MED11 (Med11p): part of, IPI PMID:24882805; IDA PMID:9891034
- MED2 (Med2p): part of, IPI PMID:24882805; IDA PMID:9891034
- MED4 (Med4p): part of, IPI PMID:24882805; IDA PMID:9891034; IBA
- MED6: part of, IPI PMID:24882805; IDA PMID:9891034; IBA
- MED7: part of, IPI PMID:24882805; IDA PMID:9891034; IBA
- MED8: part of, IPI PMID:24882805; IDA PMID:9891034; IBA
- NUT1 (Nut1p): part of, IPI PMID:24882805
- NUT2: part of, IPI PMID:24882805; IDA PMID:9891034
- PGD1 (Pgd1p): part of, IPI PMID:24882805; IDA PMID:9891034
- RGR1 (Rgr1p): part of, IPI PMID:24882805; IDA PMID:9891034; IBA
- ROX3 (Rox3p): part of, IPI PMID:24882805; IDA PMID:9891034; IBA
- SIN4 (Sin4p): part of, IPI PMID:24882805; IDA PMID:9891034
- SOH1: part of, IDA PMID:15356001; IDA PMID:15477388; IPI PMID:24882805; IBA
- SRB2 (Srb2p): part of, IPI PMID:24882805; IDA PMID:9891034; IBA
- SRB4 (Srb4p): is active in, IDA PMID:9891034 | part of, IPI PMID:24882805; IDA PMID:9891034; IBA
- SRB5 (Srb5p): part of, IPI PMID:24882805; IDA PMID:9891034; IBA
- SRB6 (Srb6p): part of, IPI PMID:24882805; IDA PMID:9891034
- SRB7 (Srb7p): part of, IPI PMID:24882805; IDA PMID:9891034

GO term: core mediator complex
A protein complex that interacts with the carboxy-terminal domain of the largest subunit of RNA polymerase II and plays an active role in transducing the signal from a transcription factor to the transcriptional machinery. The core mediator complex has a stimulatory effect on basal transcription, and contains most of the same subdomains as the larger form of mediator complex -- a head domain comprising proteins known in Saccharomyces as Srb2, -4, and -5, Med6, -8, and -11, and Rox3 proteins; a middle domain comprising Med1, -4, and -7, Nut1 and -2, Cse2, Rgr1, Soh1, and Srb7 proteins; and a tail consisting of Gal11p, Med2p, Pgd1p, and Sin4p -- but lacks the regulatory subcomplex comprising Ssn2, -3, and -8, and Srb8 proteins. Metazoan core mediator complexes have similar modular structures and include homologs of yeast Srb and Med proteins.
Identifier: GO:0070847
Synonyms: C mediator complex; S mediator complex
Parent terms: is a RNA polymerase II transcription regulator complex
